Transcription factor: JAZF1 (JAZF zinc finger 1)
Species: Homo sapiens
Database: ChEA3 tissue library, fibroblast
Content: genes co-expressed with the factor in samples of this tissue

Co-expressed genes (300):
XPO6P1, AC009263.2, IGLV4-69, ARL2BPP3, RP4-560B9.5, RP11-1H8.6, OR52E1, INS, OR2A4, MTCO1P35, RP1-37N7.5, OR2L6P, OR11H6, ATP5F1AP7, RP11-498M14.1, IGKV1D-43, IMPDH1P4, CTLA4, CROCC2, GCG, GKN2, DASS-23B5.1, ELOBP1, ACTG1P19, SLC34A3,
AC002310.10, RPS10P3, RP5-837J1.1, ACTBP9, RP11-120J4.1, NCOR1P1, RP11-632C17__A.1, CTD-2651B20.4, FOLH1B, RPL23AP46, REXO1L6P, AC115617.2, RPL7P17, CAPN8, FOXB2, IGLC1, AC010677.5, TIMCCP1, AC090804.1, SERTM1, FOLH1, RP11-298C3.2, CH17-39B16.5, C1orf198, BNIP3L,
MUC5AC, EEF1B2P6, IGHV3-33, MUC15, RPL29P11, SH3PXD2A, AC108039.1, ADAMTS20, RPL34P27, ZDHHC8BP, RP11-17M15.2, LRRC77P, AC005251.3, EFCAB3, RP11-113A11.1, AC127070.1, C10orf53, RPL7P32, TRAM1, AL021546.6, CD300E, PXK, TRAK2, RPL4P5, NSFP1,
RPSAP12, SIAH1, LRRC63, ADAM5, RPSAP46, CYP11A1, MASP1, IGHM, ARRDC4, AC129492.1, PALLD, ARID5B, SEC22B, RPL5P9, HACD4, RP11-12M9.4, MTRNR2L5, SKOR2, FYCO1, SNX18, DEF6, STOM, FHL1, ZEB1, RP4-791C19.1,
IRAG1, CLIP3, OSR2, LEPROT, SCN4A, DAAM2, ALDH1A1, VGLL3, TNS3, SGCE, PDE4A, RP11-611O2.3, KIF1C, CALD1, WNT5A, LMCD1, MORF4L1, ADH5, IKZF5, C22orf46P, RP11-438J1.1, CALML6, RP11-345J4.3, ETV6, MYLK,
RP11-74C1.2, TMEM78, DAB2, PMP22, TLK1, AFF3, CHRAC1, NXN, BICC1, GLT8D2, EEF1GP1, ULK2, MC2R, RP11-1109M24.14, RPL5P15, GRIA1, SLITRK3, YPEL5, TMEM80, STAT2, LRRC37A4P, AKAP17A, TMEM263, CCDC81, RNY4P13,
SAR1A, PTMAP8, GLRXP3, ERMAP, MSRB3, RP11-529H20.3, RPS15P9, AC063976.7, EHBP1, PPP1CB, RP11-777B9.5, HSPB3, RP11-162O12.1, RP13-672B3.2, FTH1P16, TRIM6, CTD-2108O9.4, PKIG, LDHAL6CP, GTF2IRD2B, NBPF20, CTD-3138B18.4, RP3-468K18.5, CCDC169, CHRNA7,
SNRPFP1, PTPN13, RPS18P13, IFITM2, SCO2, RASSF3, RPS16P9, RALGPS2, EEF1B2P2, LUM, IGDCC4, CUL4B, CEP70, RP11-288E14.2, FTL, EEF1A1P2, RP11-9D8.1, DENND2B, NBPF14, C1RL, GLRX, SVEP1, FAP, AC009413.2, RECK,
DEDD, AMIGO2, ANTXR1, UBXN4, NBPF19, TPT1P9, FAM114A1, FTLP5, MYO16, DPYSL2, HOXA13, THBS1, ARMC9, MGAT4A, CCDC54, FBXL7, TMEM186, SSPN, SYNJ2BP-COX16, TWSG1, RP11-136I14.3, STK38, CD302, MOB1A, RP11-927P21.5,
SEC31A, MARCKS, AC018738.2, CSNK1A1, PTGR3, RHOQ, C3orf18, GAPDHP33, RP5-867C24.1, GCNT4, MAGIX, BOC, COX5BP2, RP11-552J9.6, FBLN5, CTSO, RNASE4, FOXL2NB, ALDH1L2, TAPBP, USP53, TMEM47, ASB9P1, DOCK1, ARNT,
C6orf62, IAH1, ALPK2, DIPK1A, TEAD3, SYPL2, PRXL2C, CTC-260E6.12, ITIH5, PLEKHA4, ANKMY2, CREB5, FCGBP, CTTN, FKBP9, JCHAIN, WDR44, CDC42P3, TANK, AC079834.1, TCAF1, PLA2R1, PPP1R14BP3, ZNF516, KARS1P2,
RP11-64K7.1, EEF1A1P25, TMEM176B, CPZ, RP11-111F16.2, PLPPR4, XYLB, IGLC3, DYNLT3, JAK1, CEMIP, ARMCX3, DSTN, FOXF2, RP11-278L15.6, EEF1A1P34, SERPINB1, RP11-288H12.3, FGD1, CD40LG, PRR19, PARVA, FTLP2, GPX8, AC006386.1
